microRNA set: glutathione peroxidase activity (GO:0004602)
Species: Homo sapiens
Database: miEAA, GO Annotations indirect mature

microRNAs (108):
hsa-miR-106a-5p, hsa-miR-122-5p, hsa-miR-1224-3p, hsa-miR-1226-3p, hsa-miR-124-3p, hsa-miR-1245a, hsa-miR-125b-5p, hsa-miR-1260a, hsa-miR-1260b, hsa-miR-1267, hsa-miR-1304-3p, hsa-miR-133a-3p, hsa-miR-133b, hsa-miR-143-5p, hsa-miR-155-5p, hsa-miR-1587, hsa-miR-17-3p, hsa-miR-181a-5p, hsa-miR-1911-3p, hsa-miR-193b-5p, hsa-miR-196a-5p, hsa-miR-197-3p, hsa-miR-2355-5p, hsa-miR-24-3p, hsa-miR-2467-3p,
hsa-miR-26b-5p, hsa-miR-30a-5p, hsa-miR-3135b, hsa-miR-3147, hsa-miR-3149, hsa-miR-3170, hsa-miR-320a-3p, hsa-miR-320e, hsa-miR-329-3p, hsa-miR-335-5p, hsa-miR-338-3p, hsa-miR-340-3p, hsa-miR-362-3p, hsa-miR-3620-5p, hsa-miR-3622b-5p, hsa-miR-3664-5p, hsa-miR-367-5p, hsa-miR-371a-3p, hsa-miR-378g, hsa-miR-3941, hsa-miR-4259, hsa-miR-4284, hsa-miR-4292, hsa-miR-4423-5p, hsa-miR-4437,
hsa-miR-4537, hsa-miR-4639-3p, hsa-miR-4639-5p, hsa-miR-4643, hsa-miR-4670-3p, hsa-miR-4674, hsa-miR-4733-3p, hsa-miR-4735-5p, hsa-miR-4775, hsa-miR-4781-5p, hsa-miR-4794, hsa-miR-486-3p, hsa-miR-504-3p, hsa-miR-505-5p, hsa-miR-513a-3p, hsa-miR-518f-3p, hsa-miR-532-3p, hsa-miR-5690, hsa-miR-5693, hsa-miR-5698, hsa-miR-570-3p, hsa-miR-590-3p, hsa-miR-603, hsa-miR-619-3p, hsa-miR-627-3p,
hsa-miR-632, hsa-miR-634, hsa-miR-6499-3p, hsa-miR-6501-5p, hsa-miR-6513-3p, hsa-miR-652-3p, hsa-miR-664a-5p, hsa-miR-6715b-3p, hsa-miR-6749-3p, hsa-miR-676-5p, hsa-miR-6778-3p, hsa-miR-6791-5p, hsa-miR-6794-3p, hsa-miR-6819-3p, hsa-miR-6847-5p, hsa-miR-6855-5p, hsa-miR-6877-3p, hsa-miR-6888-5p, hsa-miR-6890-3p, hsa-miR-6890-5p, hsa-miR-7151-5p, hsa-miR-744-3p, hsa-miR-7851-3p, hsa-miR-8057, hsa-miR-8060,
hsa-miR-8069, hsa-miR-8079, hsa-miR-8485, hsa-miR-92a-3p, hsa-miR-92b-3p, hsa-miR-939-3p, hsa-miR-9500, hsa-miR-96-5p
